GO term: U4atac snRNA binding
Species: Gallus gallus
Database: Gene Ontology annotations
Description: Binding to a U4atac small nuclear RNA (U4atac snRNA).
Identifier: GO:0030622
Parent terms: is a snRNA binding
Aspect: molecular function
Evidence codes: IEA electronic annotation

Genes annotated directly (1):
- GEMIN5 (gem nuclear organelle associated protein 5): enables, IEA

Complexes and other annotated entities (1):
- GGN28 snRNA: enables, IEA
